N-acetyldiaminopimelate deacetylase activity
Pseudomonas aeruginosa PAO1, Gene Ontology annotations

Catalysis of the reaction: H2O + N-acetyl-(2S,6S)-2,6-diaminoheptanedioate = (2S,6S)-2,6-diaminoheptanedioate + acetate.

Identifier: GO:0050118
Parent terms: is a hydrolase activity, acting on carbon-nitrogen (but not peptide) bonds, in linear amides; is a deacetylase activity
Aspect: molecular function
Evidence codes: IEA electronic annotation

Genes annotated directly (2):
- PA2922 (hydrolase): enables, IEA
- PA4344 (hydrolase): enables, IEA
